Organism: Danio rerio
Source: Alliance of Genome Resources curated wild-type expression
Aspect: zebrafish anatomy

Genes expressed here (13):
- neurod1 (neuronal differentiation 1): (Pharyngula:Prim-5, RNA in situ) PMID:16077092; (Hatching:Long-pec, RNA in situ) PMID:16077092; 3 more
- gfra1a (gdnf family receptor alpha 1a): (Hatching:Long-pec, RNA in situ) PMID:14660438
- neurog1 (neurogenin 1): (Pharyngula:Prim-25, RNA in situ) PMID:16077091
- phox2a (paired like homeobox 2A): (Pharyngula:Prim-25, RNA in situ) PMID:16077091
- foxi1 (forkhead box i1): (Segmentation:20-25 somites, RNA in situ) PMID:17215310
- cdh6 (cadherin 6): (Hatching:Long-pec, RNA in situ) PMID:17279575
- pax2a (paired box 2a): (Pharyngula:Prim-25, RNA in situ) PMID:17215310; (Pharyngula:Prim-15, RNA in situ) PMID:17215310; 3 more
- p2rx2 (purinergic receptor P2X, ligand-gated ion channel, 2): (Hatching:Pec-fin, RNA in situ) PMID:17868657
- trpa1b (transient receptor potential cation channel, subfamily A, member 1b): (Larval:Day 5, RNA in situ) PMID:18829968
- phox2bb (paired like homeobox 2Bb): (Hatching:Long-pec, RNA in situ) PMID:16396911; (Hatching:Long-pec, RNA in situ) PMID:16077092; 4 more
- elavl3 (ELAV like RNA binding protein 3): (Pharyngula:Prim-15, immunohistochemistry) PMID:17279575; (Hatching:Long-pec, immunohistochemistry) PMID:17279575
- gfra2a (GDNF family receptor alpha 2a): (Hatching:Long-pec, RNA in situ) PMID:14660438
- cdh4 (cadherin 4, type 1, R-cadherin (retinal)): (Hatching:Long-pec, immunohistochemistry) PMID:17279575

Structure: vagal ganglion 3
Identifier: ZFA:0001304
Synonyms: gX3; nodose ganglion 3
Parent terms: is a vagal ganglion
